pontocerebellar hypoplasia type 2E
Xenopus laevis, Alliance of Genome Resources disease annotations

A pontocerebellar hypoplasia that is characterized by profoundly impaired intellectual development, progressive microcephaly, spasticity, and early-onset epilepsy that has material basis in compound heterozygous mutation in the VPS53 gene on chromosome 17p13.

Identifier: DOID:0060271
Synonyms: PCH2E
Parent terms: is a autosomal recessive disease; is a pontocerebellar hypoplasia type 2
Evidence codes: IEA electronic annotation

Associated genes (2):
- vps53.L (VPS53 GARP complex subunit L homeolog): implicated via orthology, IEA based on VPS53 (Hsa)
- vps53.S (VPS53 GARP complex subunit S homeolog): implicated via orthology, IEA based on VPS53 (Hsa)
